Organism: Mus musculus
Source: miEAA, miRTarBase mature

microRNAs (4):
- mmu-miR-3073a-5p
- mmu-miR-470-5p
- mmu-miR-686
- mmu-miR-712-5p

microRNA set: Amy2a2
